Meis1 (Meis homeobox 1)
Mus musculus, TFLink, small-scale evidence

Targets (7):
- Flt3 (FMS-like tyrosine kinase 3): inferred by curator [TRRUST]; PMID 29087512, 16648484
- Krt19 (keratin 19): inferred by curator [TRRUST]; PMID 29087512, 20808819
- Myog (myogenin): inferred by curator [TRRUST]; PMID 17562853, 29087512
- Pax6 (paired box 6): chromatin immunoprecipitation assay, inferred by curator [GTRD, TRRUST]; PMID 12183364, 29087512, 27924024
- Pf4 (platelet factor 4): chromatin immunoprecipitation assay, inferred by curator [GTRD, TRRUST]; PMID 12609849, 29087512, 27924024
- Ptch1 (patched 1): chromatin immunoprecipitation assay, inferred by curator [GTRD, TRRUST]; PMID 24496080, 29087512, 27924024
- Tgfbr2 (transforming growth factor, beta receptor II): chromatin immunoprecipitation assay, inferred by curator [GTRD, TRRUST]; PMID 29087512, 22028617, 27924024
